Gene list: TG(16:1(9Z)/20:2n6/20:4(8Z,11Z,14Z,17Z))
Species: Homo sapiens
Database: Harmonizome dataset HMDB Metabolites of Enzymes
Link: http://www.hmdb.ca/metabolites/HMDB48804
Set type: metabolite
Association: protein-metabolite associations by manual literature curation
Measurement: association by literature curation

Genes (34):
CPT1B LPL PNPLA4 APOA5 APOB CD36 MGLL PNPLA3 APOA4 CPT2 DGAT2 PNLIPRP2 PLB1 APOC3 PNLIP CETP LIPC APOE MOGAT2 LIPA MOGAT3 LIPG PNLIPRP1 CPT1A SLC27A1
CEL CES1 DGAT1 LIPF LIPE P4HB MOGAT1 APOA1 MTTP
